increased osteoblast cell number
Mus musculus, Mouse Genome Informatics, Mammalian Phenotype annotations of single-gene genotypes

greater than average number of skeletogenic cells that secrete osteoid, are capable of producing mineralized (hydroxyapatite) matrix, are located adjacent to or within osteoid tissue, and arise from the transformation of a preosteoblast cell

Identifier: MP:0004988
Synonyms: increased osteoblast formation
Parent terms: is a abnormal osteoblast cell number

Genes whose perturbation gives this phenotype (38):
- Adipoq (adiponectin, C1Q and collagen domain containing): Adipoq<tm1Ish>/Adipoq<tm1Ish> PMID:23684624
- Bmal1 (basic helix-loop-helix ARNT like 1): Bmal1<tm1Bra>/Bmal1<tm1Bra> PMID:16143109
- Clcn7 (chloride channel, voltage-sensitive 7): Clcn7<tm1Tjj>/Clcn7<tm1Tjj> PMID:11207362; Clcn7<tm2Tjj>/Clcn7<tm2Tjj> PMID:11207362
- Cnn1 (calponin 1): Cnn1<tm1Tkhi>/Cnn1<tm1Tkhi> PMID:9893025
- Col1a1 (collagen, type I, alpha 1): Col1a1<M1Jrt>/Col1a1<+> PMID:24443344
- Dmp1 (dentin matrix protein 1): Dmp1<tm1Mis>/Dmp1<tm1Mis> PMID:18573980
- Ebf1 (early B cell factor 1): Ebf1<tm1Rug>/Ebf1<tm1Rug> PMID:19130908
- Esr2 (estrogen receptor 2 (beta)): Esr2<tm1Unc>/Esr2<tm1Unc> PMID:15283680
- Esrra (estrogen related receptor, alpha): Esrra<tm1Vgi>/Esrra<tm1Vgi> PMID:20519122
- Fgfr1 (fibroblast growth factor receptor 1): Fgfr1<tm2.1Cxd>/Fgfr1<+> PMID:10942429
- Fgfr2 (fibroblast growth factor receptor 2): Fgfr2<tm4Lni>/Fgfr2<tm4Lni> PMID:15316116; Fgfr2<tm4Lni>/Fgfr2<+> PMID:15316116
- Gata1 (GATA binding protein 1): Gata1<tm2Sho>/Gata1<tm2Sho> PMID:15005853
- Gt(ROSA)26Sor (gene trap ROSA 26, Philippe Soriano): Gt(ROSA)26Sor<tm1(tetO-RNAi:Hivep3)Glm>/Gt(ROSA)26Sor<+> PMID:23945236
- Hivep3 (human immunodeficiency virus type I enhancer binding protein 3): Hivep3<tm2Glm>/Hivep3<tm2Glm> PMID:23945236
- Htr1b (5-hydroxytryptamine (serotonin) receptor 1B): Htr1b<tm1Rhn>/Htr1b<tm1Rhn> PMID:19041748; Htr1b<tm1Rhn>/Htr1b<+> PMID:19041748
- Idua (iduronidase, alpha-L): Idua<tm1Clk>/Idua<tm1Clk> PMID:9660052
- Il6st (interleukin 6 signal transducer): Il6st<tm1Ern>/Il6st<tm1Ern> PMID:14755335
- Inpp4b (inositol polyphosphate-4-phosphatase, type II): Inpp4b<tm1.1Jva>/Inpp4b<tm1.1Jva> PMID:21982707
- Irak3 (interleukin-1 receptor-associated kinase 3): Irak3<tm1Flv>/Irak3<tm1Flv> PMID:15809356
- Irs1 (insulin receptor substrate 1): Irs1<Sml>/Irs1<Sml> PMID:20032200
- Islr (immunoglobulin superfamily containing leucine-rich repeat): Islr<tm1b(EUCOMM)Wtsi>/Islr<tm1b(EUCOMM)Wtsi> PMID:26924503
- Klf10 (Kruppel-like transcription factor 10): Klf10<tm1Sub>/Klf10<tm1Sub> PMID:15657444
- Mepe (matrix extracellular phosphoglycoprotein with ASARM motif (bone)): Mepe<tm1Tbrw>/Mepe<tm1Tbrw> PMID:12421822
- Mir188 (microRNA 188): Mir188<em1Xhl>/Mir188<em1Xhl> PMID:25751060
- Nfe2 (nuclear factor, erythroid derived 2): Nfe2<tm1Sho>/Nfe2<tm1Sho> PMID:15005853
- Notch2 (notch 2): Notch2<tm1.1Ecan>/Notch2<+> PMID:26627824; Notch2<tm1.1Hhtg>/Notch2<+> PMID:28856714
- Notch3 (notch 3): Notch3<em1Ecan>/Notch3<+> PMID:30042232
- Npr3 (natriuretic peptide receptor 3): Npr3<tm1Unc>/Npr3<tm1Unc> PMID:10377427
- Nxn (nucleoredoxin): Nxn<tm1Hmik>/Nxn<tm1Hmik> PMID:20970343
- Per1 (period circadian clock 1): Per1<tm1Brd>/Per1<tm1Brd> PMID:16143109
- Pparg (peroxisome proliferator activated receptor gamma): Pparg<tm1Tka>/Pparg<+> PMID:15067317
- Pthlh (parathyroid hormone-like peptide): Pthlh<tm1Hmk>/Pthlh<tm1Hmk> PMID:11994406
- Sh3bp2 (SH3-domain binding protein 2): Sh3bp2<tm1Bjro>/Sh3bp2<tm1Bjro> PMID:17218256; Sh3bp2<tm1Bjro>/Sh3bp2<+> PMID:17218256
- Sostdc1 (sclerostin domain containing 1): Sostdc1<tm1Snd>/Sostdc1<tm1Snd> PMID:24789067
- Tnf (tumor necrosis factor): Tnf<tm1Gkl>/Tnf<tm1Gkl> PMID:17266397
- Tnfrsf11a (tumor necrosis factor receptor superfamily, member 11a, NFKB activator): Tnfrsf11a<tm1.1Sral>/Tnfrsf11a<+> PMID:33724536
- Tob1 (transducer of ErbB-2.1): Tob1<tm1Tya>/Tob1<tm1Tya> PMID:11163184
- Vdr (vitamin D (1,25-dihydroxyvitamin D3) receptor): Vdr<tm1Ska>/Vdr<tm1Ska> PMID:9241280
